Relations of Homo sapiens RPL23 in curated interaction databases, through Pathway Commons

RPL23 interacts with AAR2 (BioGRID) [PMID 28515276]; AARSD1 (IntAct/BioGRID) [PMID 28514442, 33961781]; ABHD10 (DIP) [PMID 26455799]; ACE2 (BioGRID) [PMID 36057605, 36584595]; ACO2 (BioGRID) [PMID 27684187]; ACTA2 (BioGRID) [PMID 33961781]; ACTC1 (BioGRID) [PMID 30890647]; AGO1 (IntAct) [PMID 17932509]; AGO2 (IntAct) [PMID 17932509]; AGO4 (IntAct/BioGRID) [PMID 19167051]; AGR2 (BioGRID) [PMID 30575818]; AHSA1 (BioGRID) [PMID 26693507]; AIFM1 (DIP) [PMID 26455799]; AKT1 (IntAct/BioGRID) [PMID 20368287]; ANKRD55 (BioGRID) [PMID 31620119]; ANLN (BioGRID) [PMID 31586073]; ANTXR1 (IntAct/BioGRID) [PMID 26186194, 28514442]; API5 (BioGRID) [PMID 27684187]; APP (BioGRID) [PMID 21832049]; APRT (BioGRID) [PMID 26344197]; AR (BioGRID) [PMID 32814769]; ARAF (BioGRID) [PMID 29777862]; ARIH2 (BioGRID) [PMID 31253590]; ARL2BP (DIP) [PMID 26455799]; ARL3 (IntAct/DIP) [PMID 26455799].
RPL23 interacts with ASB14 (BioGRID) [PMID 24337577]; ASB17 (BioGRID) [PMID 24337577]; ASGR2 (IntAct/BioGRID) [PMID 26186194, 28514442, 33961781]; ASS1 (BioGRID) [PMID 22863883]; ATG13 (BioGRID) [PMID 35271311]; ATG16L1 (BioGRID) [PMID 37689310]; ATG3 (BioGRID) [PMID 22863883]; ATG4B (BioGRID) [PMID 35271311]; ATP1A1 (BioGRID) [PMID 35681168]; ATXN3 (BioGRID) [PMID 30455355]; AURKA (BioGRID) [PMID 23443559]; BAG1 (BioGRID) [PMID 34428256]; BAG5 (BioGRID) [PMID 32850835]; BAP1 (BioGRID) [PMID 35446349]; BCCIP (IntAct/BioGRID/HPRD) [PMID 16189514, 22939629, 25416956, 26186194, 28514442, 32296183 and 1 more]; BIRC3 (BioGRID) [PMID 30948266]; BMI1 (IntAct) [PMID 34316702]; BMP4 (BioGRID) [PMID 27684187]; BRCA1 (BioGRID) [PMID 26831064]; BRD4 (BioGRID) [PMID 30554943]; BRIX1 (BioGRID) [PMID 26344197]; BTF3 (BioGRID) [PMID 33644029]; BTNL2 (BioGRID) [PMID 33961781]; BTRC (BioGRID) [PMID 36199071]; C1QTNF7 (BioGRID) [PMID 33961781].
RPL23 interacts with C1orf54 (BioGRID) [PMID 33961781]; C3orf52 (BioGRID) [PMID 33961781]; CALM1 (BioGRID) [PMID 33961781]; CALM2 (BioGRID) [PMID 33961781]; CALM3 (BioGRID) [PMID 33961781]; CAND1 (IntAct/BioGRID) [PMID 21145461]; CAPN2 (BioGRID) [PMID 33961781]; CAPRIN1 (BioGRID) [PMID 35271311]; CAPZB (BioGRID) [PMID 35271311]; CCL3 (BioGRID) [PMID 33961781]; CCNF (BioGRID) [PMID 33729478, 36114006]; CD79A (IntAct/BioGRID) [PMID 28514442, 33961781]; CDC20 (BioGRID) [PMID 23443559]; CDC42 (IntAct/BioGRID) [PMID 20936779]; CDH13 (IntAct/BioGRID) [PMID 28514442]; CDH16 (BioGRID) [PMID 33961781]; CDH23 (BioGRID) [PMID 33961781]; CDH5 (BioGRID) [PMID 33961781]; CDHR4 (BioGRID) [PMID 33961781]; CDK2 (BioGRID) [PMID 21319273]; CDK7 (BioGRID) [PMID 36042349]; CDK9 (BioGRID) [PMID 26209609]; CELSR2 (BioGRID) [PMID 33961781]; CEP250 (BioGRID) [PMID 23443559]; CEP57 (BioGRID) [PMID 23443559].
RPL23 interacts with CEP76 (BioGRID) [PMID 23443559]; CFAP36 (DIP) [PMID 26455799]; CFTR (IntAct) [PMID 29924966, 36012204]; CHD3 (BioGRID) [PMID 28977666]; CHD4 (BioGRID) [PMID 28977666]; CHMP4B (BioGRID) [PMID 31586073]; CHMP4C (BioGRID) [PMID 31586073]; CIC (BioGRID) [PMID 29844126]; CIT (BioGRID) [PMID 31586073]; CLSTN1 (BioGRID) [PMID 33961781]; CLSTN2 (BioGRID) [PMID 33961781]; CLU (BioGRID) [PMID 21988832]; CMTR1 (BioGRID) [PMID 30320910]; CNDP2 (BioGRID) [PMID 22863883]; COL6A2 (BioGRID) [PMID 33961781]; COLEC11 (IntAct/BioGRID) [PMID 26186194, 28514442]; COP1 (BioGRID) [PMID 37689310]; COPS5 (IntAct/BioGRID) [PMID 21145461]; COPS6 (IntAct/BioGRID) [PMID 21145461]; CRK (BioGRID) [PMID 19380743]; CRP (IntAct/BioGRID) [PMID 28514442, 33961781]; CRYBG2 (BioGRID) [PMID 33961781]; CSNK1G3 (BioGRID) [PMID 33961781]; CSNK2A1 (BioGRID) [PMID 35271311]; CSNK2A2 (BioGRID) [PMID 35271311].
RPL23 interacts with CTBP1 (IntAct) [PMID 31041561]; CTCF (BioGRID) [PMID 30459231]; CTNNB1 (BioGRID) [PMID 27684187]; CUL1 (IntAct/BioGRID) [PMID 21145461]; CUL2 (IntAct/BioGRID) [PMID 21145461]; CUL3 (IntAct/BioGRID) [PMID 21145461, 35563538]; CUL7 (BioGRID) [PMID 24711643]; CYLD (BioGRID) [PMID 27591049]; DAPP1 (IntAct/BioGRID) [PMID 21988832]; DAXX (IntAct/BioGRID) [PMID 26496610]; DBH (BioGRID) [PMID 33961781]; DCAF4 (BioGRID) [PMID 37689310]; DCC (IntAct/BioGRID) [PMID 20434207]; DDA1 (BioGRID) [PMID 37689310]; DDRGK1 (BioGRID) [PMID 32807901]; DDX18 (BioGRID) [PMID 26344197]; DDX24 (BioGRID) [PMID 35864588]; DDX27 (BioGRID) [PMID 26344197]; DDX55 (BioGRID) [PMID 26344197]; DET1 (BioGRID) [PMID 37689310]; DIMT1 (BioGRID) [PMID 27684187]; DLD (BioGRID) [PMID 22863883]; DNAAF9 (DIP) [PMID 26455799]; DNAH12 (BioGRID) [PMID 24337577]; DNAJA2 (BioGRID) [PMID 33961781].
RPL23 interacts with DNAJC2 (BioGRID) [PMID 35271311]; DNASE1L1 (BioGRID) [PMID 33961781]; DNASE1L2 (BioGRID) [PMID 26186194]; DOT1L (BioGRID) [PMID 35850772]; DUX4 (IntAct/BioGRID) [PMID 26816005]; DVL2 (BioGRID) [PMID 36398662]; DYNC1I1 (IntAct/BioGRID) [PMID 28514442]; DYRK2 (IntAct) [PMID 32707033]; ECT2 (BioGRID) [PMID 31586073]; EED (BioGRID) [PMID 24457600]; EEF2 (BioGRID) [PMID 22939629]; EFTUD2 (BioGRID) [PMID 28515276]; EGFR (BioGRID) [PMID 24797263]; EIF3E (IntAct/BioGRID) [PMID 26496610]; EIF4G1 (BioGRID) [PMID 24248602]; EIF6 (BioGRID) [PMID 22939629]; EIPR1 (IntAct/BioGRID) [PMID 26186194, 28514442, 33961781]; EMC8 (BioGRID) [PMID 35271311]; EMC9 (BioGRID) [PMID 35271311]; EMILIN1 (IntAct/BioGRID) [PMID 28514442, 33961781]; ENY2 (BioGRID) [PMID 35271311]; EPHA7 (IntAct/BioGRID) [PMID 28514442, 33961781]; EPS8L2 (BioGRID) [PMID 21988832]; ERBB3 (BioGRID) [PMID 24189400]; ESR2 (IntAct/BioGRID) [PMID 21182203, 21951318].
RPL23 interacts with ESRRB (BioGRID) [PMID 24189400]; EVL (IntAct/BioGRID) [PMID 28514442, 33961781]; EXD2 (BioGRID) [PMID 32877691]; EZH2 (BioGRID) [PMID 36517590]; FAM187B (IntAct/BioGRID) [PMID 26186194, 28514442, 33961781]; FANCD2 (BioGRID) [PMID 31180492]; FAT3 (BioGRID) [PMID 33961781]; FAT4 (BioGRID) [PMID 33961781]; FAU (IntAct) [PMID 25901680, 29143818]; FBL (BioGRID) [PMID 22939629]; FBP1 (BioGRID) [PMID 32041737]; FBXO6 (BioGRID) [PMID 22268729]; FBXO7 (BioGRID) [PMID 27503909]; FGR (IntAct/BioGRID) [PMID 31980649]; FKBP9 (IntAct/BioGRID) [PMID 28514442, 33961781]; FN1 (BioGRID) [PMID 19738201]; FOLR1 (BioGRID) [PMID 34185411]; FSCN1 (BioGRID) [PMID 31298480]; FSTL4 (IntAct/BioGRID) [PMID 28514442, 33961781]; FUS (IntAct) [PMID 27460707]; FZR1 (BioGRID) [PMID 33306668]; G3BP1 (BioGRID) [PMID 35271311]; G3BP2 (BioGRID) [PMID 35271311]; GAA (BioGRID) [PMID 33961781]; GABARAP (IntAct) [PMID 20562859].
RPL23 interacts with GABARAPL2 (IntAct) [PMID 20562859]; GNB2 (BioGRID) [PMID 37689310]; GNL3 (BioGRID) [PMID 22939629, 26344197]; GRB2 (IntAct) [PMID 12577067]; GRWD1 (BioGRID) [PMID 29991511]; H3-4 (IntAct/BioGRID) [PMID 30021884]; H4C1 (BioGRID) [PMID 30804502]; H4C11 (BioGRID) [PMID 30804502]; H4C12 (BioGRID) [PMID 30804502]; H4C13 (BioGRID) [PMID 30804502]; H4C14 (BioGRID) [PMID 30804502]; H4C15 (BioGRID) [PMID 30804502]; H4C16 (BioGRID) [PMID 30804502]; H4C2 (BioGRID) [PMID 30804502]; H4C3 (BioGRID) [PMID 30804502]; H4C4 (BioGRID) [PMID 30804502]; H4C5 (BioGRID) [PMID 30804502]; H4C6 (BioGRID) [PMID 30804502]; H4C8 (BioGRID) [PMID 30804502]; H4C9 (BioGRID) [PMID 30804502]; HDAC6 (BioGRID) [PMID 35676659]; HEXIM1 (BioGRID) [PMID 29845934]; HEY1 (BioGRID) [PMID 27129302]; HFE (BioGRID) [PMID 33961781]; HLA-DPA1 (IntAct/BioGRID) [PMID 26186194, 28514442].
RPL23 interacts with HLA-DRA (BioGRID) [PMID 33961781]; HNRNPM (BioGRID) [PMID 22939629]; HNRNPU (IntAct/BioGRID) [PMID 26496610]; HSPA1A (BioGRID) [PMID 32687490]; HSPA1B (BioGRID) [PMID 32687490]; HSPA5 (BioGRID) [PMID 24189400]; HSPA7 (BioGRID) [PMID 32687490]; HSPA8 (BioGRID) [PMID 32687490, 35915257]; HUWE1 (BioGRID) [PMID 25147182]; IGF2BP3 (BioGRID) [PMID 35031058]; IKBKG (IntAct) [PMID 14743216]; IKZF1 (BioGRID) [PMID 35583604]; IKZF3 (BioGRID) [PMID 35583604]; ILF2 (BioGRID) [PMID 22939629]; ILF3 (BioGRID) [PMID 22939629]; INS (BioGRID) [PMID 32457219]; IPO5 (HPRD) [PMID 9114010]; IPO7 (BioGRID) [PMID 35915257]; ISG15 (BioGRID) [PMID 34599178]; ISLR (BioGRID) [PMID 33961781]; ITFG1 (BioGRID) [PMID 25437307]; ITGA4 (BioGRID) [PMID 22623428]; ITGB8 (BioGRID) [PMID 26186194]; JUN (IntAct) [PMID 25609649]; KATNB1 (BioGRID) [PMID 37689310].
RPL23 interacts with KATNIP (IntAct) [PMID 26714646]; KCTD12 (BioGRID) [PMID 33961781]; KIF14 (BioGRID) [PMID 31586073]; KIF20A (BioGRID) [PMID 31586073]; KIF23 (BioGRID) [PMID 31586073]; KLHL7 (BioGRID) [PMID 33961781]; L1TD1 (IntAct) [PMID 25702638]; LAMTOR5 (BioGRID) [PMID 33961781]; LARP7 (BioGRID) [PMID 26725010, 29845934]; LGALS3BP (BioGRID) [PMID 23443559]; LGALS9 (BioGRID) [PMID 31995728]; LIMA1 (BioGRID) [PMID 33961781]; LIN28A (IntAct) [PMID 34816099]; LLCFC1 (BioGRID) [PMID 33961781]; LOXL2 (BioGRID) [PMID 31409639]; LOXL3 (IntAct/BioGRID) [PMID 28514442, 33961781]; LRP1 (IntAct/BioGRID) [PMID 28514442, 33961781]; LRRC59 (BioGRID) [PMID 32788342]; LRRK2 (IntAct/BioGRID) [PMID 18214993, 24725412, 31046837]; LSS (BioGRID) [PMID 33961781]; LURAP1 (BioGRID) [PMID 33961781]; LY86 (BioGRID) [PMID 33961781]; MAD2L2 (BioGRID) [PMID 30154076]; MAP1B (BioGRID) [PMID 35777956]; MAP3K14 (IntAct/BioGRID) [PMID 14743216, 31980649].
RPL23 interacts with MAP3K3 (IntAct) [PMID 14743216]; MAPKAP1 (BioGRID) [PMID 21045808]; MAPT (IntAct) [PMID 26269332, 35063084]; MATN2 (BioGRID) [PMID 27684187]; MBD4 (BioGRID) [PMID 31476572]; MCM2 (BioGRID) [PMID 25963833]; MDM2 (IntAct/BioGRID/HPRD) [PMID 15308643, 15314173, 17110929, 17116689, 17310983, 20547751 and 1 more]; MEN1 (BioGRID) [PMID 35850772]; MEOX2 (BioGRID) [PMID 32296183]; MEPCE (BioGRID) [PMID 29845934]; METTL14 (IntAct/BioGRID) [PMID 29507755]; METTL3 (IntAct/BioGRID) [PMID 29507755]; MICALL2 (BioGRID) [PMID 36307841]; MOSPD2 (IntAct) [PMID 29858488]; MRPL12 (BioGRID) [PMID 22939629]; MRPL23 (BioGRID) [PMID 22939629]; MRPS11 (BioGRID) [PMID 22939629, 26344197]; MRPS14 (BioGRID) [PMID 22939629]; MRPS5 (BioGRID) [PMID 26344197]; MSMB (BioGRID) [PMID 33961781]; MTOR (IntAct/BioGRID) [PMID 21045808]; MUC20 (IntAct/BioGRID) [PMID 28514442]; MYC (BioGRID) [PMID 29467282, 35013218, 36424410]; MYCN (BioGRID) [PMID 35013218]; NAA10 (IntAct) [PMID 15496142].
RPL23 interacts with NAA40 (BioGRID) [PMID 33916271]; NACA2 (BioGRID) [PMID 22939629]; NAP1L1 (BioGRID) [PMID 35915257]; NCAPH (BioGRID) [PMID 35271311]; NCBP2 (IntAct) [PMID 32960270]; NCL (BioGRID) [PMID 27049334]; NDN (BioGRID) [PMID 32529326]; NDUFS4 (BioGRID) [PMID 26344197]; NEDD8 (IntAct) [PMID 18274552]; NEXN (BioGRID) [PMID 33961781]; NFATC2 (BioGRID) [PMID 27637333]; NFKBIA (IntAct/BioGRID) [PMID 14743216, 32912968]; NFX1 (BioGRID) [PMID 31059266]; NHERF1 (BioGRID) [PMID 22863883]; NIFK (BioGRID) [PMID 22939629]; NOP2 (BioGRID) [PMID 22939629]; NOP56 (IntAct/BioGRID) [PMID 12777385, 26496610]; NOS2 (BioGRID) [PMID 23438482]; NOTCH2 (BioGRID) [PMID 33961781]; NPM1 (BioGRID) [PMID 25349213]; NR2C2 (BioGRID) [PMID 30463901]; NTRK3 (IntAct/BioGRID) [PMID 35384245]; NUDCD2 (BioGRID) [PMID 32665550]; NXF1 (BioGRID) [PMID 29395067]; OIT3 (BioGRID) [PMID 33961781].
RPL23 interacts with PAEP (BioGRID) [PMID 33961781]; PAGE4 (BioGRID) [PMID 32698014]; PAK4 (IntAct) [PMID 29100370]; PAN2 (BioGRID) [PMID 23398456]; PCBP1 (BioGRID) [PMID 27684187]; PCDH10 (BioGRID) [PMID 33961781]; PCDH12 (IntAct/BioGRID) [PMID 28514442, 33961781]; PCDH20 (IntAct/BioGRID) [PMID 28514442, 33961781]; PCDHA10 (IntAct/BioGRID) [PMID 28514442, 33961781]; PCDHA11 (BioGRID) [PMID 33961781]; PCDHA12 (IntAct/BioGRID) [PMID 28514442, 33961781]; PCDHA8 (BioGRID) [PMID 33961781]; PCDHAC1 (IntAct/BioGRID) [PMID 28514442, 33961781]; PCDHAC2 (IntAct/BioGRID) [PMID 28514442, 33961781]; PCDHB11 (IntAct/BioGRID) [PMID 28514442, 33961781]; PCDHB16 (IntAct/BioGRID) [PMID 28514442, 33961781]; PCDHB3 (BioGRID) [PMID 33961781]; PCDHB5 (IntAct/BioGRID) [PMID 28514442, 33961781]; PCDHB6 (BioGRID) [PMID 33961781]; PCDHB7 (BioGRID) [PMID 33961781]; PCDHGA4 (BioGRID) [PMID 33961781]; PCDHGA5 (IntAct/BioGRID) [PMID 28514442, 33961781]; PCDHGA6 (BioGRID) [PMID 33961781]; PCDHGA7 (BioGRID) [PMID 33961781]; PCDHGA9 (BioGRID) [PMID 33961781].
RPL23 interacts with PCDHGB1 (IntAct/BioGRID) [PMID 28514442, 33961781]; PCDHGB4 (IntAct/BioGRID) [PMID 28514442, 33961781]; PCDHGB5 (BioGRID) [PMID 33961781]; PCDHGC4 (BioGRID) [PMID 33961781]; PCDHGC5 (BioGRID) [PMID 33961781]; PCK1 (BioGRID) [PMID 21726808]; PDE6D (DIP) [PMID 26455799]; PDGFRA (BioGRID) [PMID 33961781]; PDIA3 (BioGRID) [PMID 22863883]; PDZD8 (BioGRID) [PMID 35271311]; PES1 (BioGRID) [PMID 26344197]; PHB1 (BioGRID) [PMID 27025967]; PIAS1 (BioGRID) [PMID 34537242]; PIH1D1 (BioGRID) [PMID 28515276]; PLEKHA4 (BioGRID) [PMID 31091453]; PPIE (BioGRID) [PMID 27684187]; PPM1M (BioGRID) [PMID 33961781]; PPP1CC (BioGRID) [PMID 30344098]; PPP1R9A (BioGRID) [PMID 33961781]; PPP2R2B (IntAct) [PMID 19156129]; PPP4R3B (BioGRID) [PMID 22863883]; PRC1 (BioGRID) [PMID 31586073]; PRICKLE1 (BioGRID) [PMID 25763846]; PRICKLE2 (BioGRID) [PMID 25763846]; PRKAB2 (IntAct) [PMID 24625528].
RPL23 interacts with PRKN (BioGRID) [PMID 32929329, 35256949]; PRMT7 (BioGRID) [PMID 30699057]; PRPF8 (BioGRID) [PMID 28515276]; PSMC3 (IntAct/BioGRID) [PMID 26186194, 28514442, 33961781]; PSMD9 (BioGRID) [PMID 34077860]; PSME1 (BioGRID) [PMID 33961781]; PTEN (BioGRID) [PMID 18307411, 26561776, 31685992]; PTGES3L-AARSD1 (IntAct/BioGRID) [PMID 28514442, 33961781]; PXN (BIND) [PMID 15163412]; PYCR3 (BioGRID) [PMID 33961781]; PYM1 (IntAct) [PMID 19410547]; RAB4A (BioGRID) [PMID 37232246]; RACK1 (IntAct) [PMID 25901680, 29143818]; RAD21 (BioGRID) [PMID 22145905]; RAMP3 (BioGRID) [PMID 33961781]; RARA (BioGRID) [PMID 25349213]; RBBP7 (BioGRID) [PMID 37689310]; RBM39 (BioGRID) [PMID 28302793]; RBM8A (BioGRID) [PMID 35271311]; RC3H1 (BioGRID) [PMID 26170170, 30209976]; RC3H2 (BioGRID) [PMID 30209976]; RCHY1 (BioGRID) [PMID 34091597]; RECQL4 (BioGRID) [PMID 29229926]; RELA (IntAct/BioGRID) [PMID 14743216, 21988832]; REST (BioGRID) [PMID 27976729].
RPL23 interacts with RICTOR (BioGRID) [PMID 21045808]; RIN3 (IntAct/BioGRID) [PMID 32552912]; RIOK1 (BioGRID) [PMID 21081503]; RIPK1 (IntAct) [PMID 14743216]; RIPK3 (IntAct) [PMID 14743216]; RNF113A (BioGRID) [PMID 35819319]; RNF31 (BioGRID) [PMID 27545878]; RNPS1 (BioGRID) [PMID 26344197]; RPL10 (IntAct/BioGRID) [PMID 22939629, 26344197, 26496610]; RPL10A (IntAct/BioGRID) [PMID 22939629, 25901680, 26344197, 29143818, 35831314]; RPL10L (IntAct/BioGRID) [PMID 22939629, 25901680, 29143818]; RPL11 (IntAct/BioGRID/HPRD) [PMID 15308643, 17110929, 17116689, 22939629, 25901680, 26344197 and 2 more]; RPL12 (BioGRID) [PMID 22939629, 26344197, 35831314]; RPL13 (IntAct/BioGRID) [PMID 22939629, 25901680, 26344197, 29143818, 35831314]; RPL13A (IntAct/BioGRID) [PMID 25901680, 26344197, 29143818]; RPL14 (IntAct/BioGRID) [PMID 22939629, 25901680, 26344197, 29143818]; RPL15 (IntAct/BioGRID) [PMID 22939629, 25901680, 26344197, 29143818]; RPL17 (IntAct/BioGRID) [PMID 22939629, 25901680, 26344197, 29143818, 35831314]; RPL18 (IntAct/BioGRID) [PMID 22939629, 25901680, 26344197, 29143818]; RPL18A (IntAct/BioGRID) [PMID 22939629, 25901680, 26344197, 29143818]; RPL19 (IntAct/BioGRID) [PMID 22939629, 25901680, 26344197, 29143818]; RPL21 (IntAct/BioGRID) [PMID 22939629, 25901680, 26344197, 29143818]; RPL22 (IntAct/BioGRID) [PMID 22939629, 25901680, 26344197, 29143818, 35831314]; RPL23A (IntAct/BioGRID) [PMID 22939629, 25901680, 26344197, 29143818, 35831314]; RPL24 (IntAct/BioGRID) [PMID 22939629, 25901680, 26344197, 29143818, 35831314].
RPL23 interacts with RPL26 (IntAct/BioGRID) [PMID 25901680, 26344197, 29143818]; RPL26L1 (BioGRID) [PMID 26344197]; RPL27 (IntAct/BioGRID) [PMID 22939629, 25901680, 26344197, 29143818, 35831314]; RPL27A (IntAct/BioGRID) [PMID 25901680, 26344197, 29143818]; RPL28 (IntAct/BioGRID) [PMID 25901680, 26344197, 29143818]; RPL29 (IntAct/BioGRID) [PMID 25901680, 29143818, 35831314]; RPL3 (IntAct/BioGRID) [PMID 22939629, 25901680, 26344197, 29143818]; RPL30 (IntAct/BioGRID) [PMID 22939629, 25901680, 26344197, 29143818, 35831314]; RPL31 (IntAct/BioGRID) [PMID 22939629, 25901680, 26344197, 29143818, 35831314]; RPL32 (IntAct/BioGRID) [PMID 22939629, 25901680, 26344197, 29143818]; RPL34 (IntAct/BioGRID) [PMID 25901680, 26344197, 29143818]; RPL35 (IntAct/BioGRID) [PMID 25901680, 26344197, 29143818]; RPL35A (IntAct/BioGRID) [PMID 25901680, 26344197, 29143818]; RPL36 (IntAct/BioGRID) [PMID 25901680, 26344197, 29143818]; RPL36A (IntAct) [PMID 25901680, 29143818]; RPL37 (IntAct/BioGRID) [PMID 25901680, 29143818, 35831314]; RPL37A (IntAct/BioGRID) [PMID 22939629, 25901680, 26344197, 29143818]; RPL38 (IntAct/BioGRID) [PMID 25901680, 26344197, 29143818, 35831314]; RPL39 (IntAct/BioGRID) [PMID 25901680, 26344197, 29143818]; RPL3L (BioGRID) [PMID 26344197]; RPL4 (IntAct/BioGRID) [PMID 22939629, 25901680, 26344197, 29143818, 35831314]; RPL41 (IntAct) [PMID 25901680, 29143818]; RPL5 (IntAct/BioGRID/HPRD) [PMID 15308643, 17110929, 17116689, 22939629, 25901680, 26344197 and 4 more]; RPL6 (IntAct/BioGRID) [PMID 22939629, 25901680, 26344197, 29143818, 35831314]; RPL7 (IntAct/BioGRID) [PMID 22939629, 25901680, 26344197, 29143818].
RPL23 interacts with RPL7A (IntAct/BioGRID) [PMID 22939629, 25901680, 26344197, 29143818, 35831314]; RPL8 (IntAct/BioGRID) [PMID 22939629, 25901680, 26344197, 29143818]; RPL9 (IntAct/BioGRID) [PMID 22939629, 25901680, 26344197, 29143818, 35831314]; RPL9P7 (IntAct/BioGRID) [PMID 22939629, 25901680, 26344197, 29143818, 35831314]; RPL9P8 (IntAct/BioGRID) [PMID 22939629, 25901680, 26344197, 29143818, 35831314]; RPLP0 (BioGRID) [PMID 22939629, 26344197, 35831314]; RPLP0P6 (BioGRID) [PMID 22939629]; RPLP1 (BioGRID) [PMID 22939629, 26344197]; RPLP2 (BioGRID) [PMID 22863883, 22939629, 26344197, 35831314]; RPS10 (IntAct/BioGRID) [PMID 25901680, 26344197, 29143818]; RPS11 (IntAct/BioGRID) [PMID 22939629, 25901680, 26344197, 29143818]; RPS12 (IntAct/BioGRID) [PMID 22939629, 26344197, 29143818]; RPS13 (IntAct/BioGRID) [PMID 22939629, 25901680, 26344197, 29143818]; RPS14 (IntAct/BioGRID) [PMID 22939629, 25901680, 26344197, 29143818]; RPS15 (IntAct/BioGRID) [PMID 25901680, 26344197, 29143818]; RPS15A (IntAct/BioGRID) [PMID 22939629, 25901680, 26344197, 29143818]; RPS16 (IntAct/BioGRID) [PMID 22939629, 25901680, 26344197, 29143818]; RPS17 (IntAct/BioGRID) [PMID 22939629, 25901680, 29143818]; RPS18 (IntAct/BioGRID) [PMID 25901680, 26344197, 29143818]; RPS19 (IntAct/BioGRID) [PMID 22939629, 25901680, 26344197, 29143818]; RPS2 (IntAct/BioGRID) [PMID 22939629, 25901680, 26344197, 29143818]; RPS20 (IntAct/BioGRID) [PMID 22939629, 25901680, 26344197, 29143818]; RPS21 (IntAct/BioGRID) [PMID 22939629, 25901680, 26344197, 29143818]; RPS23 (IntAct/BioGRID) [PMID 22939629, 25901680, 26344197, 29143818]; RPS24 (IntAct/BioGRID) [PMID 22939629, 25901680, 29143818].
RPL23 interacts with RPS25 (IntAct/BioGRID) [PMID 22939629, 25901680, 26344197, 29143818]; RPS26 (IntAct/BioGRID) [PMID 22939629, 25901680, 26344197, 29143818]; RPS27 (IntAct/BioGRID) [PMID 25901680, 26344197, 29143818]; RPS27A (IntAct/DIP/BioGRID) [PMID 22939629, 25901680, 26455799, 29143818]; RPS27L (BioGRID) [PMID 22939629]; RPS28 (IntAct/BioGRID) [PMID 22939629, 25901680, 29143818]; RPS29 (IntAct) [PMID 25901680, 29143818]; RPS3 (IntAct/BioGRID) [PMID 22939629, 25901680, 26344197, 29143818]; RPS3A (IntAct/BioGRID) [PMID 22939629, 25901680, 26344197, 29143818]; RPS4X (IntAct/BioGRID) [PMID 22939629, 25901680, 26344197, 29143818]; RPS5 (IntAct/BioGRID) [PMID 22939629, 25901680, 26344197, 29143818]; RPS6 (IntAct/BioGRID) [PMID 19410547, 22939629, 25901680, 26344197, 29143818]; RPS7 (IntAct/BioGRID) [PMID 22939629, 25901680, 26344197, 29143818]; RPS8 (IntAct/BioGRID) [PMID 22939629, 25901680, 26344197, 29143818]; RPS9 (IntAct/BioGRID) [PMID 25901680, 26344197, 29143818]; RPSA (IntAct/BioGRID) [PMID 22939629, 25901680, 26344197, 29143818]; RRP1B (IntAct) [PMID 20926688]; RRS1 (BioGRID) [PMID 22939629]; RUFY1 (BioGRID) [PMID 36282215]; S100B (BioGRID) [PMID 33961781]; SCGB2A2 (BioGRID) [PMID 33961781]; SEC61B (BioGRID) [PMID 35271311]; SEZ6 (BioGRID) [PMID 33961781]; SLC25A5 (BioGRID) [PMID 22939629]; SMURF1 (BioGRID) [PMID 23184937].
RPL23 interacts with SNCA (BioGRID) [PMID 36634849]; SNRNP70 (BioGRID) [PMID 29802200]; SNRPA (BioGRID) [PMID 34133714]; SNU13 (BioGRID) [PMID 22939629]; SPDL1 (BioGRID) [PMID 30258100]; SPOCK2 (BioGRID) [PMID 33961781]; SPOP (BioGRID) [PMID 32905556]; SPRTN (BioGRID) [PMID 33567341]; ST14 (BioGRID) [PMID 33961781]; STIP1 (BioGRID) [PMID 33239621]; TAB2 (IntAct) [PMID 14743216]; TARDBP (BioGRID) [PMID 20020773]; TAX1BP1 (BioGRID) [PMID 33545068]; TFCP2 (BioGRID) [PMID 31501420]; THBS3 (IntAct/BioGRID) [PMID 26186194, 28514442, 33961781]; TIPARP (BioGRID) [PMID 35439318]; TLE2 (BioGRID) [PMID 37689310]; TMEM25 (IntAct/BioGRID) [PMID 26186194, 28514442]; TMOD2 (BioGRID) [PMID 33961781]; TNF (BioGRID) [PMID 27545878]; TNFRSF1A (IntAct) [PMID 14743216]; TNFRSF1B (IntAct) [PMID 14743216]; TNIP2 (BioGRID) [PMID 27609421]; TOP2A (BioGRID) [PMID 35271311]; TOR1AIP2 (IntAct/BioGRID) [PMID 28514442, 33961781].
RPL23 interacts with TP53 (BioGRID) [PMID 15308643, 23443559]; TRAF2 (IntAct) [PMID 14743216]; TRIM28 (BioGRID) [PMID 29955894]; TRIM31 (BioGRID) [PMID 34650049]; TRIM37 (BioGRID) [PMID 33194618]; TRIM63 (IntAct) [PMID 31391242]; TRIM67 (BioGRID) [PMID 36215168]; TRIP4 (BioGRID) [PMID 27684187]; TUBB (IntAct/BioGRID) [PMID 28514442, 33961781]; TUBB2A (BioGRID) [PMID 33961781]; TUBB4B (BioGRID) [PMID 33961781]; TUBG1 (BioGRID) [PMID 23443559]; TUBGCP3 (BioGRID) [PMID 23443559]; TUFM (BioGRID) [PMID 22939629]; UBA52 (IntAct/DIP) [PMID 25901680, 26455799, 29143818]; UBB (DIP) [PMID 26455799]; UBC (DIP) [PMID 26455799]; UBE2A (BioGRID) [PMID 28031328]; UBE2O (BioGRID) [PMID 33961781, 35915257]; UBL4A (BioGRID) [PMID 23246001]; UFL1 (BioGRID) [PMID 32807901]; UNC119 (DIP) [PMID 26455799]; UNC119B (DIP) [PMID 26455799]; UQCRB (BioGRID) [PMID 22939629]; USP14 (BioGRID) [PMID 22863883].
RPL23 interacts with USP53 (BioGRID) [PMID 35654790]; VAV1 (IntAct/BioGRID) [PMID 31980649]; VCAM1 (IntAct/BioGRID) [PMID 19738201, 22623428]; VCP (BioGRID) [PMID 23443559, 36300783]; VIRMA (BioGRID) [PMID 29507755]; VRK1 (BioGRID) [PMID 28927264]; VWA8 (BioGRID) [PMID 32877691]; WDR77 (BioGRID) [PMID 28977470]; WWP2 (BioGRID) [PMID 31048545]; YAP1 (BioGRID) [PMID 31501420]; YWHAB (DIP) [PMID 26455799]; YWHAG (DIP) [PMID 26455799]; YWHAH (DIP) [PMID 26455799]; YWHAQ (DIP) [PMID 26455799]; YWHAZ (DIP) [PMID 26455799]; ZC3H18 (IntAct/BioGRID) [PMID 29298432]; ZNF746 (BioGRID) [PMID 25315684]; ZNG1A (IntAct/BioGRID) [PMID 26186194, 28514442, 33961781]; ZNG1B (BioGRID) [PMID 33961781]; ZNRD2 (IntAct/BioGRID) [PMID 28514442, 33961781]; ZRANB1 (BioGRID) [PMID 35944360].
RPL23 is in a complex with ACTA2 (CORUM) [PMID 12777385]; ACTG2 (CORUM) [PMID 12777385]; BRIX1 (CORUM) [PMID 12777385]; DDX21 (CORUM) [PMID 12777385]; DHX9 (CORUM) [PMID 12777385]; EBNA1BP2 (CORUM) [PMID 12777385]; EEF1A1 (CORUM) [PMID 12777385]; EEF2 (CORUM) [PMID 12777385]; FAU (CORUM) [PMID 14681386]; FBL (CORUM) [PMID 12777385]; GNL3 (CORUM) [PMID 12777385]; H1-10 (CORUM) [PMID 12777385]; H1-3 (CORUM) [PMID 12777385]; H2BC14 (CORUM) [PMID 12777385]; HNRNPA1 (CORUM) [PMID 12777385]; HNRNPM (CORUM) [PMID 12777385]; HNRNPU (CORUM) [PMID 12777385]; IGF2BP1 (CORUM) [PMID 12777385]; ILF2 (CORUM) [PMID 12777385]; ILF3 (CORUM) [PMID 12777385]; LUC7L2 (CORUM) [PMID 12777385]; LYAR (CORUM) [PMID 12777385]; MYBBP1A (CORUM) [PMID 12777385]; NAP1L1 (CORUM) [PMID 12777385]; NCL (CORUM) [PMID 12777385].
RPL23 is in a complex with NOLC1 (CORUM) [PMID 12777385]; NOP56 (CORUM) [PMID 12777385]; NOP58 (CORUM) [PMID 12777385]; NPM1 (CORUM) [PMID 12777385]; PWP1 (CORUM) [PMID 12777385]; RBM28 (CORUM) [PMID 12777385]; RNA28S5 (IntAct) [PMID 14681455, 25901680, 26684695, 30075139, 34081545, 36517592]; RNA5-8S5 (IntAct) [PMID 14681455, 25901680, 26684695, 30075139, 34081545, 36517592]; RNA5S17 (IntAct) [PMID 14681455, 25901680, 26684695, 30075139, 34081545, 36517592]; RPL10 (IntAct/CORUM) [PMID 12777385, 14681386, 14681455, 25901680, 26684695, 30075139 and 2 more]; RPL10A (IntAct/CORUM) [PMID 12777385, 14681386, 14681455, 25901680, 26684695, 30075139 and 2 more]; RPL10L (IntAct) [PMID 14681455, 25901680, 30075139]; RPL11 (IntAct/CORUM) [PMID 12777385, 14681386, 14681455, 25901680, 26684695, 30075139 and 2 more]; RPL12 (IntAct/CORUM) [PMID 12777385, 14681386, 14681455, 25901680, 26684695, 30075139 and 2 more]; RPL13 (IntAct/CORUM) [PMID 12777385, 14681386, 14681455, 25901680, 26684695, 30075139 and 2 more]; RPL13A (IntAct/CORUM) [PMID 12777385, 14681386, 14681455, 25901680, 26684695, 30075139 and 2 more]; RPL14 (IntAct/CORUM) [PMID 12777385, 14681386, 14681455, 25901680, 26684695, 30075139 and 2 more]; RPL15 (IntAct/CORUM) [PMID 12777385, 14681386, 14681455, 25901680, 26684695, 30075139 and 2 more]; RPL17 (IntAct/CORUM) [PMID 12777385, 14681386, 14681455, 25901680, 26684695, 30075139 and 2 more]; RPL18 (IntAct/CORUM) [PMID 12777385, 14681386, 14681455, 25901680, 26684695, 30075139 and 2 more]; RPL18A (IntAct/CORUM) [PMID 12777385, 14681386, 14681455, 25901680, 26684695, 30075139 and 2 more]; RPL19 (IntAct/CORUM) [PMID 12777385, 14681386, 14681455, 25901680, 26684695, 30075139 and 2 more]; RPL21 (IntAct/CORUM) [PMID 12777385, 14681386, 14681455, 25901680, 26684695, 30075139 and 2 more]; RPL22 (CORUM) [PMID 12777385, 14681386]; RPL23A (IntAct/CORUM) [PMID 12777385, 14681386, 14681455, 25901680, 26684695, 30075139 and 2 more].
RPL23 is in a complex with RPL24 (IntAct/CORUM) [PMID 12777385, 14681386, 14681455, 25901680, 26684695, 30075139 and 2 more]; RPL26 (CORUM) [PMID 12777385, 14681386]; RPL27 (IntAct/CORUM) [PMID 12777385, 14681386, 14681455, 25901680, 26684695, 30075139 and 2 more]; RPL27A (IntAct/CORUM) [PMID 12777385, 14681386, 14681455, 25901680, 26684695, 30075139 and 2 more]; RPL28 (IntAct/CORUM) [PMID 12777385, 14681386, 14681455, 25901680, 26684695, 30075139 and 2 more]; RPL29 (IntAct/CORUM) [PMID 12777385, 14681386, 14681455, 25901680, 26684695, 30075139 and 2 more]; RPL3 (IntAct/CORUM) [PMID 12777385, 14681386, 14681455, 25901680, 30075139]; RPL30 (IntAct/CORUM) [PMID 12777385, 14681386, 14681455, 25901680, 26684695, 30075139 and 2 more]; RPL31 (IntAct/CORUM) [PMID 12777385, 14681386, 14681455, 25901680, 26684695, 30075139 and 2 more]; RPL32 (IntAct/CORUM) [PMID 12777385, 14681386, 14681455, 25901680, 26684695, 30075139 and 2 more]; RPL34 (IntAct/CORUM) [PMID 14681386, 14681455, 25901680, 26684695, 30075139, 34081545 and 1 more]; RPL35 (IntAct/CORUM) [PMID 12777385, 14681386, 14681455, 25901680, 26684695, 30075139 and 2 more]; RPL35A (IntAct/CORUM) [PMID 12777385, 14681386, 14681455, 25901680, 26684695, 30075139 and 2 more]; RPL36 (IntAct/CORUM) [PMID 12777385, 14681386, 14681455, 25901680, 26684695, 30075139 and 2 more]; RPL36A (IntAct/CORUM) [PMID 12777385, 14681386, 14681455, 25901680, 26684695, 30075139 and 2 more]; RPL37 (IntAct/CORUM) [PMID 14681386, 14681455, 25901680, 26684695, 30075139, 34081545 and 1 more]; RPL37A (IntAct/CORUM) [PMID 12777385, 14681386, 14681455, 25901680, 26684695, 30075139 and 2 more]; RPL38 (IntAct/CORUM) [PMID 14681386, 14681455, 25901680, 26684695, 30075139, 34081545 and 1 more]; RPL39 (IntAct/CORUM) [PMID 12777385, 14681386, 14681455, 25901680, 26684695, 30075139 and 2 more]; RPL39L (IntAct) [PMID 14681455, 25901680, 30075139]; RPL3L (IntAct) [PMID 14681455, 25901680, 26684695, 30075139, 34081545, 36517592]; RPL4 (IntAct/CORUM) [PMID 12777385, 14681386, 14681455, 25901680, 26684695, 30075139 and 2 more]; RPL41 (IntAct/CORUM) [PMID 14681386, 14681455, 25901680, 26684695, 30075139, 34081545 and 1 more]; RPL5 (IntAct/CORUM) [PMID 12777385, 14681386, 14681455, 25901680, 26684695, 30075139 and 2 more]; RPL6 (IntAct/CORUM) [PMID 12777385, 14681386, 14681455, 25901680, 26684695, 30075139 and 2 more].
RPL23 is in a complex with RPL7 (IntAct/CORUM) [PMID 12777385, 14681386, 14681455, 25901680, 26684695, 30075139 and 2 more]; RPL7A (IntAct/CORUM) [PMID 12777385, 14681386, 14681455, 25901680, 26684695, 30075139 and 2 more]; RPL8 (IntAct/CORUM) [PMID 12777385, 14681386, 14681455, 25901680, 26684695, 30075139 and 2 more]; RPL9 (IntAct/CORUM) [PMID 12777385, 14681386, 14681455, 25901680, 26684695, 30075139 and 2 more]; RPL9P7 (IntAct/CORUM) [PMID 12777385, 14681386, 14681455, 25901680, 26684695, 30075139 and 2 more]; RPL9P8 (IntAct/CORUM) [PMID 12777385, 14681386, 14681455, 25901680, 26684695, 30075139 and 2 more]; RPLP0 (IntAct/CORUM) [PMID 12777385, 14681386, 14681455, 25901680, 26684695, 30075139 and 2 more]; RPLP1 (IntAct/CORUM) [PMID 12777385, 14681386, 14681455, 25901680, 26684695, 30075139 and 2 more]; RPLP2 (IntAct/CORUM) [PMID 12777385, 14681386, 14681455, 25901680, 26684695, 30075139 and 2 more]; RPS10 (CORUM) [PMID 14681386]; RPS11 (CORUM) [PMID 12777385, 14681386]; RPS12 (CORUM) [PMID 12777385, 14681386]; RPS13 (CORUM) [PMID 12777385, 14681386]; RPS14 (CORUM) [PMID 12777385, 14681386]; RPS15 (CORUM) [PMID 12777385, 14681386]; RPS15A (CORUM) [PMID 12777385, 14681386]; RPS16 (CORUM) [PMID 12777385, 14681386]; RPS17 (CORUM) [PMID 12777385, 14681386]; RPS18 (CORUM) [PMID 12777385, 14681386]; RPS19 (CORUM) [PMID 14681386]; RPS2 (CORUM) [PMID 12777385, 14681386]; RPS20 (CORUM) [PMID 14681386]; RPS21 (CORUM) [PMID 14681386]; RPS23 (CORUM) [PMID 12777385, 14681386]; RPS24 (CORUM) [PMID 12777385, 14681386].
RPL23 is in a complex with RPS25 (CORUM) [PMID 14681386]; RPS26 (CORUM) [PMID 14681386]; RPS27 (CORUM) [PMID 14681386]; RPS27A (CORUM) [PMID 14681386]; RPS28 (CORUM) [PMID 14681386]; RPS29 (CORUM) [PMID 12777385, 14681386]; RPS3 (CORUM) [PMID 14681386]; RPS3A (CORUM) [PMID 12777385, 14681386]; RPS4X (CORUM) [PMID 14681386]; RPS4Y1 (CORUM) [PMID 14681386]; RPS5 (CORUM) [PMID 14681386]; RPS6 (CORUM) [PMID 12777385, 14681386]; RPS7 (CORUM) [PMID 12777385, 14681386]; RPS8 (CORUM) [PMID 12777385, 14681386]; RPS9 (CORUM) [PMID 12777385, 14681386]; RPSA (CORUM) [PMID 14681386]; RSL1D1 (CORUM) [PMID 12777385]; SCYL2 (CORUM) [PMID 12777385]; SLC25A5 (CORUM) [PMID 12777385]; SNU13 (CORUM) [PMID 12777385]; SRP14 (CORUM) [PMID 12777385]; SRPK1 (CORUM) [PMID 12777385]; TCOF1 (CORUM) [PMID 12777385]; TOP1 (CORUM) [PMID 12777385]; TUBA1A (CORUM) [PMID 12777385].
RPL23 is in a complex with TUBB1 (CORUM) [PMID 12777385]; TUFM (CORUM) [PMID 12777385]; U2AF1 (CORUM) [PMID 12777385]; U2AF2 (CORUM) [PMID 12777385]; UBA52 (IntAct/CORUM) [PMID 14681386, 14681455, 25901680, 26684695, 30075139, 34081545 and 1 more]; YBX1 (CORUM) [PMID 12777385].